Organism: Gallus gallus
Source: Gene Ontology annotations
Aspect: biological process
Evidence codes: IBA biological aspect of ancestor; IEA electronic annotation

Genes annotated directly (5):
- PMM1 (phosphomannomutase 1): involved in, IEA
- GMPPA: involved in, IEA
- GMPPB: involved in, IBA; IEA
- MPI (mannose phosphate isomerase): involved in, IEA; IBA
- PMM2 (phosphomannomutase 2): involved in, IEA

GO term: GDP-mannose biosynthetic process
The chemical reactions and pathways resulting in the formation of GDP-mannose, a substance composed of mannose in glycosidic linkage with guanosine diphosphate.
Identifier: GO:0009298
Synonyms: GDP-mannose anabolism; GDP-mannose biosynthesis; GDP-mannose formation; GDP-mannose synthesis
Parent terms: is a nucleotide-sugar biosynthetic process; is a GDP-mannose metabolic process
